GO term: poly(A)-specific ribonuclease activity
Species: Homo sapiens
Database: Gene Ontology annotations
Description: Catalysis of the exonucleolytic cleavage of poly(A) to 5'-AMP.
Identifier: GO:0004535
Synonyms: poly(A)-specific RNase activity
Parent terms: is a 3'-5'-RNA exonuclease activity
Aspect: molecular function
Evidence codes: EXP inferred from experiment; IBA biological aspect of ancestor; IDA direct assay; IEA electronic annotation; IMP mutant phenotype; ISS sequence or structural similarity; NAS non-traceable author statement; TAS traceable author statement

Genes annotated directly (13):
- CNOT1 (CCR4-NOT transcription complex subunit 1): contributes to, IDA PMID:21976065
- CNOT2 (CCR4-NOT transcription complex subunit 2): contributes to, IMP PMID:21299754
- CNOT6 (CCR4-NOT transcription complex subunit 6): enables, IDA PMID:11889047; IDA PMID:18377426; EXP PMID:20065043; TAS; 2 more
- CNOT6L (CCR4-NOT transcription complex subunit 6 like): enables, EXP PMID:17452450; EXP PMID:18377426; EXP PMID:27013054; TAS; 2 more
- CNOT7 (CCR4-NOT transcription complex subunit 7): enables, IDA PMID:15769875; IDA PMID:19276069; EXP PMID:20634287; IDA PMID:21336257; 3 more
- CNOT8 (CCR4-NOT transcription complex subunit 8): enables, IDA PMID:15769875; IEA; IBA
- NOCT (nocturnin): enables, IEA; ISS; IBA
- PAN2 (poly(A) specific ribonuclease subunit PAN2): enables, IDA PMID:14583602; TAS; IEA
- PAN3 (poly(A) specific ribonuclease subunit PAN3): contributes to, IDA PMID:14583602
- PARN (poly(A)-specific ribonuclease): enables, EXP PMID:10801819; IDA PMID:25049417; IMP (has input RNAcentral:URS00004A7003_9606; part of positive regulation of telomere maintenance via telomerase; part of telomerase RNA stabilization; has input RNAcentral:URS00004A7003_9606; part of lncRNA processing) PMID:26482878; IMP (part of positive regulation of telomere maintenance via telomerase; has input RNAcentral:URS00004A7003_9606; part of telomerase RNA stabilization; part of lncRNA processing; has input RNAcentral:URS00004A7003_9606) PMID:26950371; 2 more
- PDE12 (phosphodiesterase 12): enables, IMP PMID:15231837; EXP PMID:21666256; EXP PMID:26055709; EXP PMID:30389976; 3 more
- PNLDC1 (PARN like ribonuclease domain containing exonuclease 1): enables, IDA PMID:27515512; IEA
- TOE1 (target of EGR1, exonuclease): enables, IDA PMID:17178830; IEA

Complexes and other annotated entities (5):
- CCR4-NOT mRNA deadenylase complex, CNOT6-CNOT7 variant: enables, NAS PMID:3130642
- CCR4-NOT mRNA deadenylase complex, CNOT6-CNOT8 variant: enables, NAS PMID:31320642
- CCR4-NOT mRNA deadenylase complex, CNOT6L-CNOT7 variant: enables, NAS PMID:31320642
- CCR4-NOT mRNA deadenylase complex, CNOT6L-CNOT8 variant: enables, NAS PMID:31320642
- PAN2-PAN3 mRNA deadenylation complex: enables, IDA PMID:28559491
